# HMX2 (H6 family homeobox 2)

Organism: Homo sapiens
Source: ChEA3, Enrichr query co-occurrence library
Content: the 300 genes that most often appear with the factor in gene lists submitted for enrichment analysis

Co-occurring genes (292):
HMX3 EN1 AURKB SLC6A2 ZIC2 FOXC2 GATA3 LHX2 INSM1 HOXD11 POU4F1 FOXA2 FOXB1 GBX2 ONECUT2 PITX2 FOXD3 LMX1B DLX1 PAX6 DMRTA2 EMX1 BARX1 EN2 SOX2
BHLHE40 PTP4A3 SIX2 LHX9 HOXD10 SHOX2 FOXC1 CACNA1A PITX1 UNCX EGR2 LHX1 DLX5 TBX1 EGR1 MECOM MSX1 FOXA1 GFI1 OTX1 TLX3 TFAP2A HOXC10 DLX2 NR4A2
HOXB9 IRX2 LMX1A POU4F2 EMX2 FOXF2 HOXC13 IRX3 ZIC1 GATA2 HOXB7 ESRRG EBF3 OLIG2 HOXD8 LPAR1 PHOX2B ATF3 NR5A1 TINAGL1 OSER1 FOS LHX5 FEV PAX7
HOXA7 VSIG2 BARHL2 HIC1 SIX6 SIX1 GATA4 CHD6 LOXL2 PCDH8 PLPPR3 GSX1 LBX1 SIX3 PAX5 RUNX3 WT1 LEF1 HAND1 EFNA2 GSX2 PAX9 OTX2 SIM2 MNX1
DLX6 BARHL1 EVX1 ISL1 HOXC8 HOXC4 HHAT PROX1 HOXA13 ALX4 TBX15 FZD9 HOXA5 HOXB6 SOX11 OSR2 SOX9 HOXD13 MOCOS ID3 HMX1 MEIS1 TWIST1 FOXG1 EGR3
SALL3 POU3F3 HOXB3 LHFPL3 NEUROG2 SOX1 EOMES ALX1 GSC OTP EBF2 COL2A1 FLI1 HOXB13 HOXD9 TAL1 HOOK2 NR2F2 SOX14 TLX1 TFAP2C HOXA9 MLF2 HLX FOXD1
POU3F1 CDX2 HOXA2 ZIC5 HOXC6 DMRT3 CADPS2 NRN1 VAX1 ONECUT1 HNF1B HOXB2 PAX2 ISL2 SP8 CYP26A1 LHX8 HOXB5 HOXC11 FOXF1 SOX17 PTF1A PXDN HOXA10 BCL11A
EBF1 DMRT2 PAX3 LHX4 HOOK1 HOXB8 NCOA3 LGALSL GDF15 FOXQ1 TFAP2B NPPC MEIS2 PAX1 SFRP2 NR2E1 TBX4 PRKRA HOXD12 IRX1 OLIG1 CDK5R2 MRTFA TBX3 DLX3
TBR1 BHLHE22 IRX5 TBX2 SOX21 CELSR1 HOXC9 MELTF POU3F2 CUX2 GTPBP4 RUNX1 PENK MSX2 PDHX CRABP1 HAND2 HOXB4 TBX21 ASCL1 TBXT LRIG1 NR4A1 CDKN1A PRRX1
RFX4 GATD3 NEUROD1 ESPN FOXD2 VSX2 DLK1 SATB2 OLIG3 PRDM13 S100G DBX1 SOX7 MAFB INHBB EVX2 SCRT1 BDNF CRMP1 HMGA2 NPTX1 IGF2BP1 FOSL1 WNT10A LHX6
VAX2 SFRP1 NFATC1 YBX2 ID2 CXCR4 NR5A2 CYP26B1 HOXA3 ANK1 BCL6 ALX3 ADM DLEC1 BARX2 ZIC4 CSTB ETV4 GADD45G SOX8 CYP1B1 SLIT2 TLX2 ESR1 GAD1
SP9 HOXA4 RGS18 LHX3 ZBTB16 SPSB4 PRDM1 FEZF2 TCF7L2 JUNB BHLHE23 CXCL10 NTF3 BCL11B IRF4 RARA EGR4
